# urogenital system development

Organism: Danio rerio
Source: Gene Ontology annotations
Aspect: biological process
Evidence codes: IBA biological aspect of ancestor; ISS sequence or structural similarity

The process whose specific outcome is the progression of the urogenital system over time, from its formation to the mature structure.

Genes annotated directly (3):
- osr2 (odd-skipped related transciption factor 2): involved in, IBA
- lhx1a (LIM homeobox 1a): involved in, ISS
- osr1 (odd-skipped related transcription factor 1): involved in, IBA

Further genes annotated to more specific terms (11):
gldc, invs, nog3, nphp4, nr6a1a, nr6a1b, slc12a3, slc20a1a, tbx20, vangl2, wtip

Identifier: GO:0001655
Parent terms: is a system development; is a animal gross anatomical part developmental process
Child terms with annotated genes: cloaca development (11)
